# MP_SMALL_TRIGEMINAL_GANGLION

Organism: Mus musculus
Source: MSigDB 2026.2.Mm, Mammalian Phenotype Ontology

reduced size of the trigeminal ganglion

Members (20):
Bdnf Dlx5 Efnb2 Gata3 Kifbp Mecom Meis2 Morc2a Mycn Nedd4 Ntf3 Ntrk1 Ntrk2 Ntrk3 Phox2a Phox2b Pou4f1 Prdm12 Tcof1 Tfap2a

Exact source: MP:0001093
